Organism: Danio rerio
Source: Gene Ontology annotations
Aspect: biological process
Evidence codes: IBA biological aspect of ancestor; IEA electronic annotation; ISS sequence or structural similarity

Genes annotated directly (1):
- maf1a: involved in, IEA; ISS; IBA

GO term: negative regulation of transcription by RNA polymerase III
Any process that stops, prevents, or reduces the frequency, rate or extent of transcription mediated by RNA polymerase III.
Identifier: GO:0016480
Synonyms: down regulation of transcription from RNA polymerase III promoter; down-regulation of transcription from RNA polymerase III promoter; downregulation of transcription from RNA polymerase III promoter; negative regulation of transcription from Pol III promoter; negative regulation of transcription from RNA polymerase III promoter
Parent terms: is a regulation of transcription by RNA polymerase III; is a negative regulation of DNA-templated transcription
Regulates: negatively regulates transcription by RNA polymerase III
